# SEC24B-AS1

Organism: Homo sapiens
Source: Enrichr library lncHUB lncRNA Co-Expression
Set type: genes whose expression correlates most with the named gene across public RNA-seq samples
Resource: https://amp.pharm.mssm.edu/lnchub/

Genes (100):
ABHD14A ARIH2OS BBS1 BRD3OS C10orf143 C11orf71 C16orf46 C17orf113 C20orf96 C3orf62 CARF CCDC30 CDKL3 CFAP70 CLHC1 COA5 CSTPP1 DALRD3 DCAKD DNAJC4 DUSP28 ELAC1 EPM2AIP1 FAM218A FAM228B
FBXL9P FMC1 FUZ GTF2IRD2 GTF2IRD2B INCA1 ING4 ING5 INO80B-WBP1 IP6K2 KAT8 KLHDC9 LEKR1 LIPT1 LRRC27 LUC7L LYRM9 MORN4 MTERF2 MTHFD2L NEIL1 NICN1 OBSL1 ORMDL1 PAX8
PCED1A PJVK PLA2G6 POLI PPP1R3E RABL2A RGL3 RHPN1 RPAIN RPL15 RPL34 RSRP1 SH2B1 SLC25A29 SMIM11 SMIM11B SNHG32 TCEA2 TIGD1 TMEM128 TMEM42 TMEM80 TTC32 UPF3A WBP1
WDR5B WDR6 WDR73 YPEL1 ZBED11 ZFP2 ZKSCAN7 ZMAT1 ZNF135 ZNF177 ZNF19 ZNF32 ZNF433 ZNF512 ZNF559-ZNF177 ZNF580 ZNF596 ZNF599 ZNF709 ZNF76 ZNF763 ZNF785 ZNF862 ZSCAN1 ZSCAN18
